# mir633

Organism: Homo sapiens
Source: Harmonizome dataset GeneRIF Biological Term Annotations
Set type: biological term
Association: gene-biological term associations from literature-supported statements describing functions of genes
Measurement: association by literature curation

microRNA 633. microRNAs (miRNAs) are short (20-24 nt) non-coding RNAs that are involved in post-transcriptional regulation of gene expression in multicellular organisms by affecting both the stability and translation of mRNAs. miRNAs are transcribed by RNA polymerase II as part of capped and polyadenylated primary transcripts (pri-miRNAs) that can be either protein-coding or non-coding. The primary transcript is cleaved by the Drosha ribonuclease III enzyme to produce an approximately 70-nt stem-loop precursor miRNA (pre-miRNA), which is further cleaved by the cytoplasmic Dicer ribonuclease to generate the mature miRNA and antisense miRNA star (miRNA*) products. The mature miRNA is incorporated into a RNA-induced silencing complex (RISC), which recognizes target mRNAs through imperfect base pairing with the miRNA and most commonly results in translational inhibition or destabilization of the target mRNA. The RefSeq represents the predicted microRNA stem-loop. [provided by RefSeq, Sep 2009] (NCBI Entrez Gene Database, 693218)

Genes (3):
MIR181C MIR633 MIR922
